# abnormal body water content

Organism: Mus musculus
Source: Mouse Genome Informatics, Mammalian Phenotype annotations of single-gene genotypes

more or less than the normal total amount of water retained in the body

Genes whose perturbation gives this phenotype (6):
- Cidea (cell death-inducing DNA fragmentation factor, alpha subunit-like effector A): Cidea<tm1Pli>/Cidea<tm1Pli> PMID:24636991
- Cyp4a10 (cytochrome P450, family 4, subfamily a, polypeptide 10): Cyp4a10<tm1Jhc>/Cyp4a10<tm1Jhc> PMID:16691295
- Ddi2 (DNA-damage inducible protein 2): Rsc1a1<tm1Koep>/Rsc1a1<tm1Koep> PMID:15601832
- Drd3 (dopamine receptor D3): Drd3<tm1Stl>/Drd3<tm1Stl> PMID:15084447
- Igf2r (insulin-like growth factor 2 receptor): Igf2r<tm2Arge>/Igf2r<+> PMID:8806828; Igf2r<tm1Arge>/Igf2r<+> PMID:8806828; Igf2r<tm2Arge>/Igf2r<tm2Arge> PMID:8806828; 1 more
- Tbx19 (T-box 19): Tbx19<tm1Jdr>/Tbx19<tm1Jdr> PMID:12651892

Further genes annotated to more specific terms (5):
Esrra, Gamt, Lgals12, Ptpn1, Rdh1

Identifier: MP:0000676
Parent terms: is a abnormal body composition
Child terms with annotated genes: increased percent water in carcass (3); decreased percent water in carcass (2)
